Organism: Homo sapiens
Source: Biocyc, Enrichment Map gene sets

Genes (10):
- ALDH1B1 (aldehyde dehydrogenase 1 family member B1)
- ALDH2 (aldehyde dehydrogenase 2 family member)
- ALDH3A1 (aldehyde dehydrogenase 3 family member A1)
- ALDH3A2 (aldehyde dehydrogenase 3 family member A2)
- ALDH3B1 (aldehyde dehydrogenase 3 family member B1)
- ALDH3B2 (aldehyde dehydrogenase 3 family member B2)
- MAOA (monoamine oxidase A)
- MAOB (monoamine oxidase B)
- SAT1 (spermidine/spermine N1-acetyltransferase 1)
- SAT2 (spermidine/spermine N1-acetyltransferase family member 2)

Pathway: putrescine degradation III
Identifier: PWY-0
